ZNF556 (zinc finger protein 556)
Homo sapiens, ChEA3 tissue library, urinary

Content: genes co-expressed with the factor in samples of this tissue

Co-expressed genes (300):
TERB1, C5AR2, ZNF843, FAM221A, ZBTB8B, CRX, SLC19A4P, BEND2, CFAP97D1, PCDHA9, CTB-134H23.3, CDHR4, TMEM239, CTRC, DNAAF1, RBM22P2, RP11-570L14.1, SVOP, RP11-586D19.1, DAND5, WDR31, LRTOMT, PTGES3L, OR7D2, RP11-266L9.1,
NLRP12, IZUMO2, TSLIG3C, RP11-270M14.1, TCF23, ADGRD2, ZNF674, CCDC27, HAMP, SAG, PRSS40A, MRPS17P1, RP11-307A17.2, CEACAM8, CTD-2521M24.4, RP11-286N22.8, ZNF793, C1orf167, MS4A10, AL354828.1, MORN3, CIBAR1P2, RP11-809N15.3, TLCD2, ZNF70,
NPFFR1, LRRD1, CD300LG, OPRD1, SLC26A8, CASP16P, SV2C, ELOCP33, MTND2P12, RAD51D, ATP1B4, RP11-77H9.1, CTC-539A10.7, AP4S1, C2orf81, DNAJC5B, P2RX5-TAX1BP3, RPS6P20, GTF2IP11, CA6, SPN, GFI1B, KRT42P, DHODH, IHO1,
GPR82, PAAF1, BRDT, HMGB1P8, TRPC5, TAF8, AC105339.1, SLC24A4, TBC1D27P, KIR3DX1, DRAXIN, AC111200.2, NKAP, BNIP3P28, USHBP1, ABHD1, GPR12, MTO1, MPIG6B, BCAS4, TCEANC2, DNAAF6, BLOC1S6, METTL21A, CA5A,
ZBTB25, IARS2P1, HINFP, MPLKIP, SLC5A5, KCNA7, IL12RB1, CSF2RA, STKLD1, OR51E2, FCAR, RPS6KA5, HOATZ, ASB18, TRUB2, ZDHHC24, CSTL1, ZNF382, XAGE5, ZKSCAN3, GOSR1, NOS2P3, CNBD2, ZNF716, FAM227A,
PABIR3, PRR23C, OTUD6A, ZBTB8A, ZNF829, XPNPEP3, RP1-34L19.1, PRLHR, WFDC8, RASGRP3, CTD-3105H18.14, FCRL2, PRR27, SPP2, SLC13A5, SLC36A3, TMEM192, ZNF169, EFCAB11, COL20A1, SLC27A5, AACS, TMEM266, FRRS1L, RP4-701O16.5,
PMCHL1, RP11-339B9.1, AP006285.1, AP006285.2, FLJ42102, ZBTB3, CYP2B7P, MTND4P30, FAAP24, ZNF273, PSPN, RILPL2, FBXO48, MEFV, CHST6, PRR19, ATCAY, CIMIP5, KLHL33, CCDC38, NANOGP1, ZNF383, ZC3H12D, RP13-130D24.1, IL40,
ZNF665, PSMD9, CHST12, CACNG8, ZNF490, GRM6, RP11-111M22.2, ZNF774, DMBT1L1, DMC1, STRC, ARL11, ZNF347, NIM1K, KCTD19, CCDC81, LPO, AP1M1, RP11-566K19.12, CCDC73, RNF222, AKR1D1, PXMP4, TRIM73, CFAP107,
ZNF766, GNRHR2, CTD-3006G17.2, MTND1P10, ZNF554, TRAPPC2, STMND1, A1BG, MOGAT3, AC016712.1, ZNF713, CCL16, RP11-331G2.6, RP3-499B10.3, GABPB2, TCEANC, EIF3EP2, SH2D3A, RP11-1016B18.1, C1orf141, RP11-44F14.1, PRAM1, LCTL, ZNF90P3, BCL2L14,
TSSC2, AMD1P4, ZIM3, PRXL2C, PNLIPRP1, LDHBP1, GFOD2, NME6, NEK5, COX6B2, DZANK1, TMEM68, NIBAN3, CEP43, AL360294.1, LY9, PANO1, GMEB1, GEMIN6, HEMK1, ZSCAN22, SWSAP1, SCAI, FRMPD2, CLVS1,
NSRP1, RPL29P25, SPRED3, RP11-483G21.3, SLC52A1, MYCBPAP, WDR97, ZNF891, E2F3P2, SLC25A16, RNF115, C17orf75, RP5-859M6.1, TBXA2R, HNRNPA1P54, ZNF445, CIROZ, RP11-229P13.2, RILPL1, VSIG1, P2RX4, ZNF483, AGBL2, DNAL1, FERRY3,
PDILT, CNR2, TRIM72, SLC35E3, SSTR2, CLN3, FBXL18, TTC16, RP11-58E21.1, RP11-624J6.2, COX18, SLC25A45, FLT3LG, ARHGAP42P4, IDO2, SPATA31C1, DAPK2, DFFB, RP11-310N16.1, SPATA21, ISLR2, FAM9C, TMEM236, METTL2B, RP11-820K3.3
